vein smooth muscle contraction
Homo sapiens, Harmonizome dataset GO Biological Process Annotations 2023

A process in which force is generated within smooth muscle tissue, resulting in a change in muscle geometry. This process occurs in the vein. Force generation involves a chemo-mechanical energy conversion step that is carried out by the actin/myosin complex activity, which generates force through ATP hydrolysis. The vein is a vessel carrying blood away from the capillary beds. (Gene Ontology, GO_0014826)

Link: http://amigo.geneontology.org/amigo/term/GO_0014826
Set type: biological process
Association: gene-biological process associations from curated gene annotations
Measurement: association by literature curation

Genes (4):
EDN1, EDN2, EDN3, EDNRB
